Organism: Homo sapiens
Source: Enrichr library DepMap CRISPR GeneDependency CellLines 2023
Set type: genes whose CRISPR knockout reduces the fitness of a cancer cell line
Resource: https://depmap.org/

Genes (169):
CTAGE9, OR4C46, CNN2, SINHCAF, WDR86, CNIH4, LIN54, PDCD6IP, ZNF322, OR1D5, CLEC18B, KRT33A, CACYBP, MED7, EAF1, POGZ, SFTA2, PSTK, PRRC2A, RFC1, TADA2A, CXXC1, SUZ12, FBLIM1, SDHAF2,
SSBP3, DLST, KRABD5, LRRC37B, SLX9, IPPK, PRUNE1, LRRC37A3, LSM12, PNISR, DGKZ, PFAS, CA5A, CLK2, SLC25A38, ERCC4, VTI1B, NDE1, OR10C1, KLHL11, UBE2S, GOLGA8N, RAC3, ANAPC13, SOX4,
SEPHS2, PYM1, SNRNP48, TYRO3, MXRA7, ISL1, COXFA4, RNF123, ZFAND5, SUCLA2, GJA3, SCG5, SLC25A5, RCOR1, TCERG1, FAM50A, ST3GAL1, CHD7, ZNF169, CEPT1, KCTD9, BRMS1, CCDC78, AQP7, C1QTNF9B,
RALGAPA1, WSB2, CDC25B, LIG1, VPS37C, AVPR1A, CKS2, LGALS9B, EP300, NPEPPS, H1-2, KRTAP5-3, GART, ASCL1, UBE2Q1, KMT2D, KRTAP19-3, LAGE3, IFITM2, CNOT7, NUTM2A, E2F7, RHBDF1, SOX3, TBC1D28,
RPL41, PPY, CBX1, LHX3, THRAP3, ATXN10, METTL15, GPATCH1, WDR48, TFAP2A, MZT2A, DICER1, KRTAP4-3, IMPDH2, BTAF1, MIB1, THAP5, PRR30, MYO1H, SETD1B, LCE3A, CCNE2, LDB1, HSP90AA1, JAZF1,
PRDM10, FPGS, C1QTNF4, LLPH, NFE2L3, MED19, TMSB10, ATP5MC1, CCNF, TSPYL5, LCE1B, FRG2C, OLFML3, TADA3, MED10, BET1, MED15, OR1E2, GOLGA6L6, BMPR1A, NME2, AKTIP, LCE3C, H2AC8, CADM4,
DDN, LST1, SOWAHC, VEZF1, THOC6, CRYGD, PHF12, FOXM1, CIT, HMGN1, HNRNPA3, HNRNPA1L2, B3GNT4, KIF14, LYSMD1, OR4K1, MKRN1, OR6C6, PC

Gene list: Lu-134-A
